Disease: catecholaminergic polymorphic ventricular tachycardia 1
Species: Rattus norvegicus
Database: Rat Genome Database disease ontology annotations
Description: A catecholaminergic polymorphic ventricular tachycardia that is characterized by autosomal dominant inheritance and has material basis in heterozygous mutation in the RYR2 gene on chromosome 1q43.
Identifier: DOID:0060675
Synonyms: arrhythmogenic right ventricular cardiomyopathy 2; arrhythmogenic right ventricular cardiomyopathy type 2; arrhythmogenic right ventricular dysplasia 2; ARVC2; ARVD2; catecholaminergic polymorphic ventricular tachycardia 1, with or without atrial dysfunction and/or dilated cardiomyopathy
Parent terms: is a arrhythmogenic right ventricular cardiomyopathy; is a catecholaminergic polymorphic ventricular tachycardia; is a dilated cardiomyopathy
Evidence codes: ISO sequence orthology; ISS sequence or structural similarity

Genes annotated directly (10):
- Casq2 (calsequestrin 2): ISO from ClinVar PMID:11401939; ISO from ClinVar PMID:12034872
- Scn5a (sodium voltage-gated channel alpha subunit 5): ISO from ClinVar PMID:15840476
- Tpm1 (tropomyosin 1): ISO from ClinVar PMID:24033266
- Trpm4 (transient receptor potential cation channel, subfamily M, member 4): ISO from ClinVar PMID:28492532
- Ank2 (ankyrin 2): ISO from ClinVar PMID:16253912
- Trdn (triadin): ISO from ClinVar PMID:10497235; ISO from ClinVar PMID:16199547
- Ryr2 (ryanodine receptor 2): ISO from OMIM; ISO from ClinVar PMID:11078270; ISO from ClinVar PMID:11157710; 7 more
- Lmna (lamin A/C): ISO from ClinVar PMID:12376891
- Calm1 (calmodulin 1): ISO from ClinVar PMID:23040497
- Dsp (desmoplakin): ISO from ClinVar PMID:28492532
